# single-stranded telomeric DNA binding

Organism: Homo sapiens
Source: Harmonizome dataset GO Molecular Function Annotations 2023
Set type: molecular function
Association: gene-molecular function associations from curated gene annotations
Measurement: association by literature curation

Interacting selectively and non-covalently with single-stranded telomere-associated DNA. (Gene Ontology, GO_0043047)

Genes (12):
- CTC1 (CST telomere replication complex component 1)
- HNRNPA1 (heterogeneous nuclear ribonucleoprotein A1)
- HNRNPA2B1 (heterogeneous nuclear ribonucleoprotein A2/B1)
- NABP2 (nucleic acid binding protein 2)
- POT1 (protection of telomeres 1)
- RAD50 (RAD50 double strand break repair protein)
- RPA1 (replication protein A1)
- RPA2 (replication protein A2)
- STON1 (stonin 1)
- TERF1 (telomeric repeat binding factor 1)
- TERF2 (telomeric repeat binding factor 2)
- TERF2IP (TERF2 interacting protein)

Link: http://amigo.geneontology.org/amigo/term/GO:0043047
